MGST3 (Homo sapiens): relations recorded in MSigDB transcription factor motif sets

MGST3 has its expression controlled by ESRRA; FOXO4; JUN; MEF2A; SF1; SP1.